Gene set: PMC2742312-1479-7364-3-3-221-S3.PDF-105-CAMK2D CAMK2D
Species: Homo sapiens
Database: Enrichr library Rummagene kinases
Study: PMC2742312
Set type: gene sets mined from supplementary tables of open-access papers
Resource: https://rummagene.com/

Genes (13):
PLK4, CCNA2, PRSS12, PDE5A, SPRY1, MAD2L1, PGRMC2, NDST3, SEC24D, INTU, TRPC3, IL2, EXOSC9
